# Human gammaherpesvirus 8 K9 (gene: vIRF-1)

Organism: Homo sapiens
Source: Enrichr library Virus-Host PPI P-HIPSTer 2020
Set type: human proteins that interact, or are predicted to interact, with a virus or viral protein
Resource: http://phipster.org/

Genes (20):
- SMAD3 (SMAD family member 3)
- SMAD5 (SMAD family member 5)
- STAT1 (signal transducer and activator of transcription 1)
- ATM (ATM serine/threonine kinase)
- YWHAH (tyrosine 3-monooxygenase/tryptophan 5-monooxygenase activation protein eta)
- YWHAZ (tyrosine 3-monooxygenase/tryptophan 5-monooxygenase activation protein zeta)
- GRB2 (growth factor receptor bound protein 2)
- YWHAQ (tyrosine 3-monooxygenase/tryptophan 5-monooxygenase activation protein theta)
- ARHGEF4 (Rho guanine nucleotide exchange factor 4)
- SMAD1 (SMAD family member 1)
- YWHAG (tyrosine 3-monooxygenase/tryptophan 5-monooxygenase activation protein gamma)
- SFN (stratifin)
- BRCA1 (BRCA1 DNA repair associated)
- YWHAE (tyrosine 3-monooxygenase/tryptophan 5-monooxygenase activation protein epsilon)
- STAT3 (signal transducer and activator of transcription 3)
- SRC (SRC proto-oncogene, non-receptor tyrosine kinase)
- CALR (calreticulin)
- FN1 (fibronectin 1)
- USP7 (ubiquitin specific peptidase 7)
- YWHAB (tyrosine 3-monooxygenase/tryptophan 5-monooxygenase activation protein beta)
